Organism: Rattus norvegicus
Source: Alliance of Genome Resources disease annotations
Evidence codes: IEA electronic annotation

Associated genes (1):
- Chrna2 (cholinergic receptor nicotinic alpha 2 subunit): implicated via orthology, IEA based on CHRNA2 (Hsa)

Disease: autosomal dominant nocturnal frontal lobe epilepsy 4
An autosomal dominant nocturnal frontal lobe epilepsy that has material basis in heterozygous mutation in the CHRNA2 gene on chromosome 8p21.
Identifier: DOID:0060685
Synonyms: autosomal dominant nocturnal frontal lobe epilepsy type 4; benign familial infantile convulsions 6; benign familial infantile seizures 6; BFIC6; BFIS6; CHRNA2-RELATED DISORDER
Parent terms: is a benign familial infantile epilepsy; is a autosomal dominant nocturnal frontal lobe epilepsy; is a Somnambulism
